Gene set: FBXL20
Species: Homo sapiens
Database: Harmonizome dataset Pathway Commons Protein-Protein Interactions
Description: F-box and leucine-rich repeat protein 20. Members of the F-box protein family, such as FBXL20, are characterized by an approximately 40-amino acid F-box motif. SCF complexes, formed by SKP1 (MIM 601434), cullin (see CUL1; MIM 603134), and F-box proteins, act as protein-ubiquitin ligases. F-box proteins interact with SKP1 through the F box, and they interact with ubiquitination targets through other protein interaction domains (Jin et al., 2004 [PubMed 15520277]).[supplied by OMIM, Mar 2008] (NCBI Entrez Gene Database, 84961)
Link: http://www.ncbi.nlm.nih.gov/gene/84961
Set type: interacting protein
Association: protein-protein associations from low-throughput or high-throughput protein-protein interaction data
Measurement: association by data aggregation

Genes (2):
UBC CUL1
